Organism: Homo sapiens
Source: Orphanet rare diseases and associated genes

Associated genes (2):
- PIGM (phosphatidylinositol glycan anchor biosynthesis class M): disease-causing germline mutation(s), PMID:16767100
- PIGW (phosphatidylinositol glycan anchor biosynthesis class W): disease-causing germline mutation(s), PMID:27626616

Disease: Hypercoagulability syndrome due to glycosylphosphatidylinositol deficiency
A rare congenital disorder of glycosylation characterized by cerebral and portal vein thrombosis, portal hypertension, macrocephaly, and persistent absence seizures. Additional reported features include mild to moderate global developmental delay and intellectual disability, as well as thrombocytopenia. Brain imaging may show variable stages of infarction and cerebral and cerebellar atrophy.
Identifier: ORPHA:83639
Parent terms: is a Disorder of glycosphingolipid and glycosylphosphatidylinositol anchor glycosylation; is a Congenital disorder of glycosylation with epilepsy as a major feature; is a Rare thrombotic disorder due to a constitutional coagulation factors defect
